Organism: Homo sapiens
Source: ChEA3 tissue library, lung
Content: genes co-expressed with the factor in samples of this tissue

Co-expressed genes (300):
MTOR, NSD1, CHD8, ICE1, TRIP12, EP300, SP1, STRN, MED13, PRR14L, HUWE1, ZNF609, MDN1, USP24, DIP2B, EIF4G1, HECTD1, ARFGEF2, CNOT1, CHD4, MIB1, ANKIB1, ECPAS, ANKRD17, BAZ1B,
PIK3C2A, ZC3H11A, ARHGAP35, PRRC2B, PANK3, BLTP2, LARP1, TET3, RANBP2, CAMSAP1, TRRAP, PKP4, TASOR2, SCAF8, CDK13, DYNC1H1, MED13L, AFF4, CAPRIN1, ARHGAP5, KIF1B, PDS5A, GTF2I, CAMSAP2, RYK,
CREBBP, RBM27, ZMYM4, NUP50, NUP153, AGAP1, USP32, DICER1, PURB, GPSM2, SEC16A, NUFIP2, CHD6, TPR, SBF1, TOPBP1, DLG5, BPTF, WDFY3, ARHGAP32, FAM120A, ARFGEF1, STK35, CRYBG3, UBR5,
MED14, ZFP91, DYRK1A, MAML1, CCDC6, HCFC1, CLTC, PTBP3, HDLBP, RALGAPB, KIAA1671, INO80, XPO1, DNAJC13, CDC42BPB, FOXK2, GSK3B, TMEM131, SLK, PUM2, MTX3, SPTBN2, BRWD3, EPC2, UBR3,
RNF169, MGA, GOLGB1, PRRC2A, DLG1, ZBED4, PRPF8, NCOA6, PRRC2C, RFX7, PRKCI, ACIN1, EIF4B, NF1, PI4KA, LSM14B, MFN1, EIF3A, FHIP1A, KMT2D, CKAP5, CLASP1, DIDO1, ZNF318, FUBP1,
PTGFRN, LMTK2, TJP1, BCL9, PPIP5K1, SMCR8, CTNND1, GRHL2, NUP205, GCN1, SETD2, AHCTF1, TRIO, QSER1, TOP2B, CABIN1, DOCK1, ERBIN, EP400, BAG6, RIF1, ZBTB39, TLK2, ZBED6, KDM3B,
NIPBL, MTA2, PSME4, SYNCRIP, DROSHA, USP9X, RABGAP1, ITPR3, RCC2, USP34, SPEN, ALMS1, DHX9, NOTCH2, ARHGAP21, PHF2, FAM168A, ARHGEF11, RBM12, RAVER2, SETDB1, TNRC6A, NUMA1, ATG2B, ZFYVE9,
NCKAP1, SP3, RB1CC1, RPRD2, TBC1D16, TRIM44, ENAH, RCOR1, IPO7, PTPN11, ZFP62, USP22, TNRC18, MYCBP2, NSD2, HNRNPUL2-BSCL2, SMC4, KPNA4, PTPRF, SIPA1L3, FNBP1L, CEP170B, GBF1, KDM5C, TOMM70,
PLCB3, TP53BP1, UPF1, GOLGA4, UBE3C, WDR26, BRPF3, PHF3, USP7, MAP3K4, SMARCC1, EEF2, KLHDC10, RBM12B, ZMYM2, SOS1, SELENOI, SIN3A, CEP350, PRR12, TULP4, ARHGEF12, TEAD1, ELK4, HEATR1,
U2SURP, ADGRL1, WNK1, UHMK1, PCNT, NOP9, AL109923.1, MTCL2, NECTIN1, ASH1L, SREBF2, SMARCA4, SPECC1L, CTNNB1, HECTD4, KDM5B, TAF4, RNF40, RAI1, HNRNPL, RBAK, BCR, ZNF592, FAN1, KIF5B,
AKAP11, KMT2A, MTMR4, KMT2C, KDM4A, CTNNA1, SETD5, CLOCK, SIX4, ADNP2, APC, PCNX3, FEM1B, HOOK1, HIRA, IPO8, PIKFYVE, ASXL1, TANC2, GOLGA3, MCM3AP, PTPRS, SDK1, TRAF7, TAF5L,
TAOK1, PHRF1, JADE3, PATZ1, RPRD1A, CDC42BPG, VAV2, ZCCHC14, CASK, CEP192, NHSL3, KIF13A, ERC1, ZNF510, DSG2, LMBRD2, YWHAG, HERC2, ZNF462, RANBP9, TANC1, LRBA, RP11-274B21.1, MKI67, NACC1

Transcription factor: TCF20 (transcription factor 20)
